Organism: Rattus norvegicus
Source: miRDB v6.0
Method: targets predicted by MirTarget, scored from 50 to 100; a score above 80 is most likely real

Predicted targets, score 80 to 90 (70):
Tom1l1 Clock Btg3 Pts Ptpn11 Klhl23 Pqbp1 Naa50 Pcdh19 Atf6 Tnpo1 Zbtb20 Pnpt1 Nat8f1 Aff4 Dio1 Mttp Uba7 Smr3a Pla2g12a Ppm1l Slc23a2 Cd83 Stag1 Degs1
Stxbp1 Ipo9 Ggnbp1 Grem2 G6pc1 Naa15 Srsf6 Bpnt1 Rock2 Sar1b Ptgis Galnt4 Nudcd1 Sec63 Jakmip3 Ube2k Gsn Paip2 Slc66a3 Ctnnd1 Enoph1 Uspl1 Rhoq Xpo5 Chtop
Slc12a6 Pafah1b1 Rnf11 C16h8orf48 Cnmd Rela Tle3 Plac9 Mtfmt Bicd2 Rnf111 C17h6orf52 Slc38a2 Cltc Zfp36l1 Zfp483 Tmem126a Lgr5 Prl2b1 Glud1

Predicted targets, score 90 to 100 (27):
- Adcy3 (adenylate cyclase 3)
- Aloxe3 (arachidonate epidermal lipoxygenase 3)
- Ccnj (cyclin J)
- Cnot8 (CCR4-NOT transcription complex, subunit 8)
- Dscam (DS cell adhesion molecule)
- Gls (glutaminase)
- Hmgn3 (high mobility group nucleosomal binding domain 3)
- Ing4 (inhibitor of growth family, member 4)
- Map4k5 (mitogen-activated protein kinase kinase kinase kinase 5)
- Me1 (malic enzyme 1)
- Mfap3l (microfibril associated protein 3 like)
- Mxi1 (MAX interactor 1, dimerization protein)
- Nat8b (N-acetyltransferase 8B)
- Nog (noggin)
- Pidd1 (p53-induced death domain protein 1)
- Plpp3 (phospholipid phosphatase 3)
- Ralyl (RALY RNA binding protein-like)
- Rnf38 (ring finger protein 38)
- Ro60 (Ro60, Y RNA binding protein)
- Serp1 (stress-associated endoplasmic reticulum protein 1)
- Slurp2 (secreted Ly6/Plaur domain containing 2)
- Smarca2 (SWI/SNF related BAF chromatin remodeling complex subunit ATPase 2)
- Tex10 (testis expressed 10)
- Tmbim7 (transmembrane BAX inhibitor motif containing 7)
- Trappc2 (trafficking protein particle complex subunit 2)
- Ube2d2b (ubiquitin-conjugating enzyme E2D 2B)
- Zfr (zinc finger RNA binding protein)

microRNA: rno-miR-208b-5p
